Compound: atuzabrutinib
Species: Homo sapiens
Database: Probes & Drugs

Targets (9):
- EGFR (epidermal growth factor receptor): biochemical pActivity 6.43
- ERBB2 (erb-b2 receptor tyrosine kinase 2): biochemical pActivity 5.97
- ITK (IL2 inducible T cell kinase): biochemical pActivity 6.52
- BMX (BMX non-receptor tyrosine kinase): biochemical pActivity 8.74
- BLK (BLK proto-oncogene, Src family tyrosine kinase): biochemical pActivity 8.66
- ERBB4 (erb-b2 receptor tyrosine kinase 4): biochemical pActivity 7.66
- TEC (tec protein tyrosine kinase): biochemical pActivity 8.72
- BTK (Bruton tyrosine kinase): inhibitor; covalent; biochemical pActivity 8.7; cellular pActivity 7.52
- TXK (TXK tyrosine kinase): biochemical pActivity 8.47
